Organism: Mus musculus
Source: Gene Ontology annotations
Aspect: biological process
Evidence codes: IMP mutant phenotype

Genes annotated directly (3):
- Etv1 (ets variant 1): acts upstream of or within, IMP PMID:10850491
- Gfi1 (growth factor independent 1 transcription repressor): acts upstream of or within, IMP PMID:12441305
- Strbp (spermatid perinuclear RNA binding protein): acts upstream of or within, IMP PMID:11336498

Further genes annotated to more specific terms (14):
Abl2 Cntnap2 D130043K22Rik Drd2 Foxp2 Htt Neurog1 Nrxn1 Nrxn2 Shank3 Slc1a3 Slitrk6 Stra6 Tifab

GO term: mechanosensory behavior
Behavior that is dependent upon the sensation of a mechanical stimulus.
Identifier: GO:0007638
Synonyms: behavioral response to mechanical stimulus; behavioural response to mechanical stimulus; mechanosensory behaviour
Parent terms: is a behavior; part of response to mechanical stimulus
Child terms with annotated genes: auditory behavior (14)
